# cyproheptadine hydrochloride

Organism: Homo sapiens
Source: DSigDB
Evidence: text mining of abstracts

Genes named with it (3):
- DDR2 (discoidin domain receptor tyrosine kinase 2): PMID 21481284, 22324381, 23221402, 20167287, 24598527, 22951378
- HTR4 (5-hydroxytryptamine receptor 4): PMID 20512126, 24812922, 20951716, 24626175, 22197914, 23485814
- CD52 (CD52 molecule): PMID 22580376, 21890589, 23851256, 24598527, 20171242
